Organism: Mus musculus
Source: miEAA, TransmiR Transcription factors precursor

microRNAs (420):
mmu-mir-6947, mmu-mir-7050, mmu-mir-7675, mmu-mir-3473f, mmu-mir-186, mmu-mir-7071, mmu-mir-718, mmu-mir-5130, mmu-mir-7658, mmu-mir-7a-1, mmu-mir-133a-2, mmu-mir-6387, mmu-mir-7048, mmu-mir-761, mmu-mir-8094, mmu-mir-5131, mmu-let-7i, mmu-mir-33, mmu-mir-707, mmu-mir-200c, mmu-mir-148b, mmu-mir-12188, mmu-mir-6769b, mmu-mir-7085, mmu-mir-3112,
mmu-mir-204, mmu-mir-7079, mmu-mir-6924, mmu-mir-497b, mmu-mir-8116, mmu-mir-6959, mmu-mir-6931, mmu-mir-5133, mmu-mir-7034, mmu-mir-6970, mmu-mir-7091, mmu-mir-7038, mmu-mir-6965, mmu-mir-7061, mmu-mir-98, mmu-mir-7022, mmu-mir-6905, mmu-mir-12185, mmu-mir-3084-2, mmu-mir-6902, mmu-mir-1893, mmu-mir-1892, mmu-mir-7065, mmu-mir-6400, mmu-mir-1938,
mmu-mir-6948, mmu-mir-343, mmu-mir-12193, mmu-mir-139, mmu-mir-3075, mmu-mir-500, mmu-mir-6900, mmu-mir-7651, mmu-mir-24-1, mmu-mir-5100, mmu-mir-301a, mmu-mir-5125, mmu-mir-6236, mmu-mir-7043, mmu-mir-6916, mmu-mir-7069, mmu-mir-8099-1, mmu-mir-8102, mmu-mir-6968, mmu-mir-1951, mmu-mir-1947, mmu-mir-762, mmu-mir-5136, mmu-mir-7054, mmu-mir-7647,
mmu-mir-7005, mmu-mir-6956, mmu-mir-3971, mmu-mir-6920, mmu-mir-12202, mmu-mir-6977, mmu-mir-7003, mmu-mir-532, mmu-mir-6979, mmu-mir-3473e, mmu-mir-5619, mmu-mir-106b, mmu-mir-7020, mmu-mir-6911, mmu-mir-7024, mmu-mir-101b, mmu-mir-331, mmu-mir-6371, mmu-mir-30e, mmu-mir-3474, mmu-mir-7650, mmu-mir-7661, mmu-mir-706, mmu-mir-7042, mmu-mir-3086,
mmu-mir-129-2, mmu-mir-3084-1, mmu-mir-6962, mmu-mir-345, mmu-mir-3060, mmu-mir-5135, mmu-mir-695, mmu-mir-3083b, mmu-mir-721, mmu-mir-25, mmu-mir-1970c, mmu-mir-6952, mmu-mir-9-3, mmu-mir-698, mmu-mir-3092, mmu-mir-7051, mmu-mir-7067, mmu-mir-491, mmu-mir-671, mmu-mir-6345, mmu-mir-7052, mmu-mir-188, mmu-mir-872, mmu-mir-744, mmu-mir-678,
mmu-mir-6951, mmu-mir-6399, mmu-mir-1970b, mmu-mir-7001, mmu-mir-8120, mmu-mir-7059, mmu-mir-1982, mmu-mir-8101, mmu-mir-6921, mmu-mir-6926, mmu-mir-1945, mmu-mir-5623, mmu-mir-7655, mmu-mir-449b, mmu-mir-423, mmu-mir-6992, mmu-mir-6964, mmu-mir-128-1, mmu-mir-8095, mmu-mir-3101, mmu-mir-449c, mmu-mir-6984, mmu-mir-1927, mmu-mir-7119, mmu-mir-6994,
mmu-mir-1190, mmu-mir-3473g, mmu-mir-704, mmu-mir-5122, mmu-mir-185, mmu-mir-7029, mmu-mir-1934, mmu-mir-219a-1, mmu-mir-3618, mmu-mir-5618, mmu-mir-6960, mmu-mir-362, mmu-mir-7040, mmu-mir-12191, mmu-mir-7026, mmu-mir-3967, mmu-mir-425, mmu-mir-6918, mmu-mir-1b, mmu-mir-6933, mmu-mir-7084, mmu-mir-8098, mmu-mir-207, mmu-mir-1930, mmu-mir-6955,
mmu-mir-7013, mmu-mir-5116, mmu-mir-3572, mmu-mir-6908, mmu-mir-6938, mmu-mir-1a-1, mmu-mir-7227, mmu-mir-6904, mmu-let-7f-2, mmu-mir-3097, mmu-mir-7047, mmu-mir-6996, mmu-mir-7669, mmu-mir-26b, mmu-mir-6927, mmu-mir-6912, mmu-mir-8115, mmu-mir-5098, mmu-mir-378a, mmu-mir-1956, mmu-mir-30c-1, mmu-mir-7665, mmu-mir-6391, mmu-mir-9769, mmu-mir-5624,
mmu-mir-12192, mmu-mir-137, mmu-mir-7082, mmu-mir-3091, mmu-mir-103-2, mmu-mir-6930, mmu-mir-1964, mmu-mir-3077, mmu-mir-5627, mmu-mir-8111, mmu-mir-1949, mmu-mir-6898, mmu-mir-7016, mmu-mir-3098, mmu-mir-7023, mmu-mir-7648, mmu-mir-7046, mmu-mir-664, mmu-mir-505, mmu-mir-5134, mmu-mir-1955, mmu-mir-501, mmu-mir-1943, mmu-mir-6986, mmu-mir-7021,
mmu-mir-7073, mmu-mir-12187, mmu-mir-702, mmu-mir-6934, mmu-mir-7671, mmu-mir-7075, mmu-mir-7008, mmu-mir-677, mmu-mir-5113, mmu-mir-133a-1, mmu-mir-12197, mmu-mir-7032, mmu-mir-132, mmu-mir-3062, mmu-mir-3069, mmu-mir-8092, mmu-mir-6516, mmu-mir-6541, mmu-mir-7081, mmu-mir-6546, mmu-mir-6943, mmu-mir-103-1, mmu-mir-6359, mmu-mir-6954, mmu-mir-1929,
mmu-mir-7219, mmu-mir-7028, mmu-mir-3057, mmu-mir-7682, mmu-mir-23b, mmu-mir-6998, mmu-mir-1907, mmu-mir-7677, mmu-mir-6374, mmu-mir-693, mmu-mir-6971, mmu-mir-6976, mmu-mir-6897, mmu-mir-1981, mmu-mir-1946b, mmu-mir-6928, mmu-mir-191, mmu-mir-7663, mmu-mir-719, mmu-mir-7116, mmu-mir-8114, mmu-mir-877, mmu-mir-7070, mmu-mir-22, mmu-mir-1a-2,
mmu-mir-3569, mmu-mir-6407, mmu-mir-7009, mmu-mir-6958, mmu-mir-3064, mmu-mir-3076, mmu-mir-1894, mmu-mir-1839, mmu-mir-7002, mmu-mir-5120, mmu-mir-16-2, mmu-mir-6993, mmu-let-7g, mmu-mir-697, mmu-mir-146b, mmu-mir-8106, mmu-mir-713, mmu-mir-5121, mmu-mir-6418, mmu-mir-5101, mmu-mir-1958, mmu-mir-6967-2, mmu-mir-27b, mmu-mir-9718, mmu-mir-5104b,
mmu-mir-7664, mmu-mir-709, mmu-mir-7089, mmu-mir-3113, mmu-mir-449a, mmu-mir-3094, mmu-mir-7092, mmu-mir-6899, mmu-mir-3068, mmu-mir-6967-1, mmu-mir-7068, mmu-mir-1960, mmu-mir-6966, mmu-mir-686, mmu-mir-681, mmu-mir-5123, mmu-mir-93, mmu-mir-6987, mmu-mir-141, mmu-mir-3100, mmu-mir-7017, mmu-mir-7015, mmu-mir-7058, mmu-mir-1936, mmu-mir-320,
mmu-mir-107, mmu-mir-8118, mmu-mir-8119, mmu-mir-7212, mmu-mir-153, mmu-mir-1843b, mmu-mir-3620, mmu-mir-7064, mmu-mir-3066, mmu-mir-7057, mmu-mir-3103, mmu-mir-7036a, mmu-mir-6901, mmu-mir-7039, mmu-mir-7672, mmu-mir-6975, mmu-mir-6910, mmu-mir-6922, mmu-mir-7019, mmu-mir-7646, mmu-mir-206, mmu-mir-1904, mmu-mir-6945, mmu-mir-6925, mmu-mir-7235,
mmu-mir-7053, mmu-mir-7670, mmu-mir-7653, mmu-mir-6376, mmu-mir-7012, mmu-mir-5615-1, mmu-mir-3082, mmu-mir-124-3, mmu-mir-6997, mmu-mir-8093, mmu-mir-6999, mmu-mir-12180, mmu-mir-6946, mmu-mir-5132, mmu-mir-7237, mmu-mir-5126, mmu-mir-1192, mmu-mir-212, mmu-mir-574, mmu-mir-7037, mmu-mir-1291, mmu-mir-1271, mmu-mir-3535, mmu-mir-15b, mmu-mir-7090,
mmu-mir-210, mmu-mir-7049, mmu-mir-8107, mmu-mir-7033, mmu-mir-6537, mmu-mir-101c, mmu-mir-6936, mmu-mir-5107, mmu-mir-339, mmu-mir-7031, mmu-mir-6995, mmu-mir-1967, mmu-mir-133b, mmu-mir-6907, mmu-mir-1306, mmu-mir-7674, mmu-mir-3473d, mmu-mir-6957, mmu-mir-7115, mmu-mir-12186, mmu-mir-219c, mmu-mir-6942, mmu-mir-8103, mmu-mir-8108, mmu-mir-3473c,
mmu-mir-7b, mmu-mir-705, mmu-mir-6944, mmu-mir-5622, mmu-mir-32, mmu-mir-1931, mmu-mir-7036b, mmu-mir-340, mmu-mir-1950, mmu-mir-3079, mmu-mir-6990, mmu-mir-6961, mmu-mir-6988, mmu-mir-5620, mmu-mir-7667, mmu-mir-6913, mmu-mir-6929, mmu-mir-7687, mmu-mir-7088, mmu-mir-7055

microRNA set: Hdac1
